Gene set: EPHA8
Organism: Homo sapiens
Source: Harmonizome dataset KEA Substrates of Kinases
Set type: kinase
Association: substrate-kinase associations from low-throughput or high-throughput phosphoproteomics data
Measurement: association by data aggregation
EPH receptor A8. This gene encodes a member of the ephrin receptor subfamily of the protein-tyrosine kinase family. EPH and EPH-related receptors have been implicated in mediating developmental events, particularly in the nervous system. Receptors in the EPH subfamily typically have a single kinase domain and an extracellular region containing a Cys-rich domain and 2 fibronectin type III repeats. The ephrin receptors are divided into 2 groups based on the similarity of their extracellular domain sequences and their affinities for binding ephrin-A and ephrin-B ligands. The protein encoded by this gene functions as a receptor for ephrin A2, A3 and A5 and plays a role in short-range contact-mediated axonal guidance during development of the mammalian nervous system. [provided by RefSeq, Jul 2008] (NCBI Entrez Gene Database, 2046)
Link: http://www.ncbi.nlm.nih.gov/gene/2046

Genes (1):
EPHA8
